# nuclear type mitochondrial complex I deficiency 10

Organism: Homo sapiens
Source: Rat Genome Database disease ontology annotations
Evidence codes: IAGP association of genotype and phenotype

A nuclear type mitochondrial complex I deficiency that has material basis in homozygous or compound heterozygous mutation in the NDUFAF2 gene on chromosome 5q12.1.

Genes annotated directly (1):
- NDUFAF2 (NADH:ubiquinone oxidoreductase complex assembly factor 2): IAGP from ClinVar; IAGP from OMIM; IAGP from ClinVar PMID:16200211; 4 more

Identifier: DOID:0112075
Synonyms: MC1DN10; NDUFAF2-RELATED DISORDER
Parent terms: is a autosomal recessive disease; is a nuclear type mitochondrial complex I deficiency
